Myog (myogenin) (part 3 of 3)
Mus musculus, TFLink, small- and large-scale evidence

Targets, continued:
Ptpa, Ptpn1, Ptpn11, Ptpn12, Ptpn13, Ptpn14, Ptpn18, Ptpn21, Ptpn23, Ptpn3, Ptpn4, Ptpn5, Ptpn6, Ptpn7, Ptpn9, Ptprb, Ptprd, Ptpre, Ptprf, Ptprg, Ptprj, Ptprk, Ptprs, Ptprt, Ptpru,
Ptprz1, Ptrh2, Ptrhd1, Pts, Pttg1ip, Pum2, Pura, Purb, Purg, Pus10, Pus3, Pus7, Pus7l, Pusl1, Pvalb, Pvr, Pwwp2b, Pwwp3a, Pxdn, Pxk, Pxmp2, Pxmp4, Pxn, Pxylp1, Pycr1,
Pycr2, Pygl, Pygm, Pygo1, Pygo2, Pyroxd1, Qdpr, Qki, Qng1, Qrfpr, Qrfprl, Qrich1, Qser1, Qsox2, Qtgal, Qtman, Qtrt1, Qtrt2, R3hcc1l, R3hdm1, R3hdm2, R3hdm4, R3hdml, Rab10, Rab11a,
Rab11fip1, Rab11fip2, Rab11fip5, Rab12, Rab13, Rab17, Rab18, Rab1a, Rab1b, Rab21, Rab22a, Rab23, Rab24, Rab27b, Rab2a, Rab2b, Rab30, Rab31, Rab32, Rab33b, Rab34, Rab35, Rab37, Rab3a, Rab3c,
Rab3d, Rab3gap1, Rab3gap2, Rab3il1, Rab3ip, Rab40b, Rab40c, Rab43, Rab44, Rab4b, Rab5b, Rab5c, Rab5if, Rab6a, Rab6b, Rab7, Rab7b, Rab8a, Rabac1, Rabep2, Rabgap1, Rabgap1l, Rabgef1, Rabggta, Rabggtb,
Rabif, Rabl2, Rabl3, Rabl6, Rac1, Racgap1, Rad1, Rad17, Rad18, Rad21, Rad23a, Rad23b, Rad50, Rad51ap1, Rad51ap2, Rad51b, Rad52, Rad54b, Rad54l, Rad54l2, Rad9b, Radil, Raf1, Rai1, Rai14,
Rai2, Rala, Ralb, Ralbp1, Ralgapa1, Ralgapa2, Ralgapb, Ralgds, Ralgps1, Ralgps2, Raly, Ramac, Ramp1, Ramp2, Ran, Ranbp1, Ranbp17, Ranbp2, Ranbp3l, Ranbp6, Ranbp9, Rangap1, Rap1a, Rap1b, Rap1gap,
Rap1gap2, Rap1gds1, Rap2a, Rap2c, Rapgef1, Rapgef2, Rapgef3, Rapgef6, Rapgefl1, Raph1, Rapsn, Rara, Rarb, Rarg, Rarres2, Rars2, Rasa1, Rasa2, Rasa4, Rasal1, Rasal2, Rasal3, Rasgef1a, Rasgef1b, Rasgef1c,
Rasgrf1, Rasgrf2, Rasgrp2, Rasgrp3, Rasl11a, Rassf1, Rassf2, Rassf3, Rassf7, Raver2, Rb1, Rb1cc1, Rbbp5, Rbbp6, Rbbp7, Rbbp8, Rbck1, Rbfox1, Rbfox2, Rbfox3, Rbks, Rbl1, Rbl2, Rbm10, Rbm12b2,
Rbm15, Rbm15b, Rbm17, Rbm18, Rbm19, Rbm20, Rbm22, Rbm24, Rbm25, Rbm27, Rbm33, Rbm34, Rbm38, Rbm39, Rbm42, Rbm43, Rbm45, Rbm46, Rbm47, Rbm48, Rbm4b, Rbm6, Rbm7, Rbms1, Rbms2,
Rbms3, Rbmxl1, Rbmxl2, Rbpj, Rbpjl, Rbpms, Rbsn, Rbx1, Rc3h1, Rcan1, Rcan3, Rcbtb1, Rcbtb2, Rcc1, Rcc2, Rccd1, Rce1, Rcl1, Rcn1, Rcn2, Rcor1, Rcor2, Rcsd1, Rdh10, Rdh13,
Rdh14, Rdh5, Rdh8, Rdx, Recql, Reep1, Reep2, Reep5, Reep6, Rela, Relb, Rell1, Rell2, Relt, Rem1, Renbp, Repin1, Reps1, Reps2, Rer1, Rerg, Resf1, Rest, Retreg1, Retreg2,
Rev1, Rev3l, Rex1bd, Rexo1, Rexo2, Rexo4, Rfc1, Rfc2, Rfc4, Rfc5, Rfesd, Rffl, Rfk, Rflnb, Rfng, Rft1, Rfwd3, Rfx1, Rfx2, Rfx3, Rfx5, Rfx7, Rfx8, Rfxap, Rgcc,
Rgl1, Rgma, Rgmb, Rgp1, Rgr, Rgs10, Rgs11, Rgs12, Rgs16, Rgs17, Rgs19, Rgs2, Rgs22, Rgs3, Rgs6, Rgs8, Rgs9, Rhbdd3, Rhbdf1, Rhbdf2, Rhbdl1, Rhbdl2, Rhd, Rheb, Rhno1,
Rhoa, Rhob, Rhobtb1, Rhobtb2, Rhobtb3, Rhoc, Rhod, Rhof, Rhog, Rhoj, Rhoq, Rhot2, Rhou, Rhpn1, Ribc1, Ric1, Ric3, Ric8a, Ric8b, Rictor, Rif1, Rilp, Rilpl1, Rilpl2, Rimklb,
Rims2, Rims4, Rin1, Rin2, Rin3, Riok1, Riok2, Riok3, Riox2, Ripk1, Ripk4, Ripor1, Ripor2, Ripor3, Ripply1, Ripply3, Rit1, Rita1, Rlf, Rmc1, Rmdn1, Rmdn3, Rmi1, Rmi2, Rmnd1,
Rmnd5a, Rmnd5b, Rmp64, Rnase6, Rnaseh1, Rnaseh2a, Rnaseh2b, Rnaseh2c, Rnasek, Rnasel, Rnaset2a, Rnaset2b, Rnd1, Rnd2, Rnd3, Rnf10, Rnf103, Rnf11, Rnf111, Rnf113a2, Rnf115, Rnf121, Rnf122, Rnf123, Rnf126,
Rnf128, Rnf130, Rnf135, Rnf138, Rnf139, Rnf14, Rnf141, Rnf145, Rnf146, Rnf149, Rnf157, Rnf166, Rnf167, Rnf17, Rnf170, Rnf181, Rnf182, Rnf185, Rnf187, Rnf19a, Rnf19b, Rnf2, Rnf20, Rnf212, Rnf214,
Rnf215, Rnf216, Rnf217, Rnf220, Rnf222, Rnf225, Rnf227, Rnf25, Rnf31, Rnf32, Rnf38, Rnf39, Rnf41, Rnf44, Rnf6, Rnf7, Rnf8, Rnft1, Rnft2, Rnh1, Rnmt, Rnpc3, Rnpep, Rnpepl1, Rnps1,
Ro60, Robo2, Robo3, Rock1, Rock2, Rom1, Romo1, Ropn1l, Rora, Rpa1, Rpa3, Rpap1, Rpap2, Rpap3, Rpe, Rpf2, Rpgr, Rpgrip1, Rpgrip1l, Rph3a, Rph3al, Rpia, Rpl10, Rpl11, Rpl12,
Rpl13a, Rpl14, Rpl15, Rpl17, Rpl18, Rpl18a, Rpl21, Rpl22, Rpl22l1, Rpl23, Rpl27, Rpl27a, Rpl29, Rpl3, Rpl30, Rpl34, Rpl35, Rpl35a, Rpl36, Rpl36a, Rpl37, Rpl38, Rpl39l, Rpl3l, Rpl41,
Rpl5, Rpl7, Rpl7a, Rpl8, Rpl9, Rplp1, Rplp2, Rpn1, Rpn2, Rpp14, Rpp38, Rprd1b, Rprd2, Rprm, Rprml, Rps11, Rps15, Rps15a, Rps16, Rps17, Rps18, Rps19, Rps19bp1, Rps2, Rps20,
Rps21, Rps23rg1, Rps27, Rps27a, Rps27l, Rps29, Rps3a1, Rps5, Rps6, Rps6ka1, Rps6ka2, Rps6ka3, Rps6kb1, Rps6kb2, Rps6kc1, Rps8, Rptor, Rpusd2, Rpusd4, Rrad, Rraga, Rragb, Rragc, Rragd, Rras,
Rras2, Rrbp1, Rreb1, Rrm2, Rrm2b, Rrn3, Rrp15, Rrp1b, Rrp36, Rrp7a, Rrp8, Rrp9, Rsad1, Rsad2, Rsf1, Rsl24d1, Rsph14, Rsph3a, Rsph3b, Rsph6a, Rsph9, Rsrc1, Rsrp1, Rsu1, Rtca,
Rtel1, Rtf2, Rtkn, Rtkn2, Rtl5, Rtl6, Rtl8b, Rtn2, Rtn3, Rtn4, Rtn4rl2, Rubcn, Rufy2, Rufy3, Rufy4, Rundc1, Rundc3a, Runx1t1, Runx2, Rusc1, Rusc2, Rusf1, Ruvbl1, Ruvbl2, Rwdd1,
Rwdd2a, Rwdd3, Rwdd4a, Rxfp4, Rxra, Rxrg, Rxylt1, Rybp, Ryk, Ryr2, Ryr3, S100a1, S100a10, S100a11, S100a16, S100a2, S100a3, S100a4, S100a6, S1pr5, Saal1, Sack1a, Sack1b, Sack1d, Sack1h,
Sacm1l, Sacs, Sae1, Safb, Safb2, Sall4, Samd1, Samd10, Samd13, Samd15, Samd4, Samd8, Samtor, Sanbr, Sap25, Sap30, Sapcd2, Sar1a, Sar1b, Saraf, Sardh, Sarnp, Sars1, Sars2, Sart3,
Satb1, Satb2, Sav1, Saysd1, Sbf1, Sbf2, Sbk1, Sbk2, Sbsn, Sbspon, Sc5d, Scaf1, Scaf11, Scaf8, Scai, Scamp2, Scamp3, Scamp4, Scap, Scara3, Scarb1, Scarb2, Scart2, Sccpdh, Scd2,
Scd3, Scel, Scfd1, Scfd2, Scg2, Scg3, Scg5, Scgb1c1, Scgn, Schip1, Scin, Sclt1, Scly, Scmh1, Scml4, Scn1b, Scn3b, Scn4b, Scn5a, Scn9a, Scnn1b, Scnn1g, Sco1, Sco2, Scoc,
Scp2, Scrib, Scrn1, Scrn3, Scrt1, Sct, Scube1, Scube2, Scx, Scyl2, Sdad1, Sdc1, Sdc2, Sdc4, Sdcbp, Sdcbp2, Sdccag8, Sde2, Sdf2, Sdf2l1, Sdf4, Sdha, Sdhaf3, Sdhb, Sdhd,
Sdk2, Sdr16c6, Sec11a, Sec11c, Sec13, Sec14l1, Sec14l2, Sec16a, Sec16b, Sec22a, Sec22b, Sec22c, Sec23a, Sec23b, Sec23ip, Sec24a, Sec24b, Sec24d, Sec31a, Sec31b, Sec61a1, Sec61a2, Sec61b, Sec61bl, Sec62,
Sec63, Secisbp2, Secisbp2l, Sectm1b, Seh1l, Sel1l, Selenof, Selenoi, Selenok, Selenom, Selenon, Selenoo, Selenop, Selenos, Selenot, Selenov, Selenow, Selplg, Sem1, Sema3a, Sema3b, Sema3c, Sema3d, Sema3e, Sema3f,
Sema3g, Sema4a, Sema4b, Sema4c, Sema4d, Sema4g, Sema5a, Sema5b, Sema6a, Sema6b, Sema6c, Sema6d, Sema7a, Senp1, Senp2, Senp3, Senp5, Senp6, Senp7, Senp8, Sephs1, Sepsecs, Septin1, Septin10, Septin11,
Septin2, Septin3, Septin4, Septin7, Septin8, Septin9, Serac1, Serbp1, Serf2, Sergef, Serinc1, Serinc2, Serinc4, Serinc5, Serp1, Serpina1f, Serpina6, Serpinb1a, Serpinb6a, Serpinb6b, Serpinb8, Serpine1, Serpine2, Serpinf1, Serpinh1,
Serpini1, Sertad1, Sertad2, Sertad3, Sertad4, Sertm1, Sesn1, Sesn2, Sesn3, Sestd1, Set, Setbp1, Setd1a, Setd1b, Setd2, Setd3, Setd5, Setd6, Setd7, Setdb2, Setx, Sez6, Sez6l2, Sf1, Sf3a1,
Sf3a2, Sf3a3, Sf3b2, Sf3b3, Sfi1, Sfmbt1, Sfpq, Sfr1, Sfrp2, Sfrp4, Sfswap, Sft2d2, Sfxn1, Sfxn2, Sfxn3, Sfxn5, Sgca, Sgcb, Sgcd, Sgce, Sgcg, Sgip1, Sgk1, Sgk3, Sgms1,
Sgo1, Sgpl1, Sgpp1, Sgpp2, Sgsh, Sgsm1, Sgsm2, Sgsm3, Sgta, Sgtb, Sh2b1, Sh2b2, Sh2b3, Sh2d3c, Sh2d4a, Sh2d6, Sh3bgr, Sh3bgrl, Sh3bgrl2, Sh3bgrl3, Sh3bp1, Sh3bp2, Sh3bp5, Sh3bp5l, Sh3d19,
Sh3gl1, Sh3gl2, Sh3gl3, Sh3glb1, Sh3glb2, Sh3kbp1, Sh3pxd2a, Sh3rf1, Sh3rf2, Sh3rf3, Shank2, Shank3, Sharpin, Shb, Shc1, Shc4, Shcbp1l, Shd, She, Shf, Shfl, Shisa2, Shisa3, Shisa4, Shisa5,
Shisa6, Shisal1, Shisal2a, Shkbp1, Shld2, Shmt1, Shmt2, Shoc2, Shox2, Shpk, Shprh, Shq1, Shroom1, Shroom2, Shroom3, Siah1a, Siah2, Sidt1, Sidt2, Sigirr, Siglec15, Sigmar1, Sik1, Sik2, Sik3,
Sike1, Sil1, Simc1, Sin3a, Sinhcaf, Sipa1l1, Sipa1l3, Sir2l1, Siral2, Sirt1, Sirt2, Sirt6, Sirt7, Siva1, Six1, Six5, Six6, Ska1, Ska2, Ska3, Skap1, Skap2, Ski, Skic8, Skil,
Skor1, Skp1, Skp2, Sla, Slain1, Slain2, Slbp, Slc10a4, Slc10a6, Slc10a7, Slc11a1, Slc11a2, Slc12a5, Slc12a6, Slc12a8, Slc12a9, Slc13a1, Slc13a2, Slc13a3, Slc13a4, Slc14a1, Slc15a4, Slc16a13, Slc16a14, Slc16a3,
Slc16a6, Slc17a4, Slc17a5, Slc17a9, Slc18a2, Slc18b1, Slc19a1, Slc19a2, Slc1a4, Slc1a5, Slc1a6, Slc20a1, Slc20a2, Slc22a12, Slc22a15, Slc22a21, Slc22a23, Slc22a4, Slc23a2, Slc23a4, Slc24a2, Slc24a3, Slc24a4, Slc25a10, Slc25a11,
Slc25a12, Slc25a16, Slc25a17, Slc25a19, Slc25a22, Slc25a23, Slc25a24, Slc25a25, Slc25a26, Slc25a28, Slc25a29, Slc25a3, Slc25a30, Slc25a32, Slc25a34, Slc25a35, Slc25a36, Slc25a38, Slc25a39, Slc25a4, Slc25a40, Slc25a46, Slc25a5, Slc25a53, Slc26a11,
Slc26a2, Slc26a5, Slc26a6, Slc27a1, Slc27a2, Slc27a3, Slc27a4, Slc27a6, Slc29a1, Slc29a2, Slc29a3, Slc29a4, Slc2a10, Slc2a13, Slc2a3, Slc2a4, Slc2a6, Slc2a8, Slc30a1, Slc30a3, Slc30a4, Slc30a5, Slc30a7, Slc30a9, Slc31a1,
Slc31a2, Slc33a1, Slc34a2, Slc35a1, Slc35a2, Slc35a3, Slc35a4, Slc35a5, Slc35b1, Slc35b2, Slc35b3, Slc35b4, Slc35d1, Slc35d2, Slc35e2, Slc35e3, Slc35f5, Slc35g1, Slc35g2, Slc35h1, Slc36a1, Slc37a1, Slc37a2, Slc37a3, Slc37a4,
Slc38a1, Slc38a10, Slc38a12, Slc38a2, Slc38a3, Slc38a6, Slc38a9, Slc39a11, Slc39a13, Slc39a14, Slc39a3, Slc39a6, Slc39a8, Slc39a9, Slc40a1, Slc41a2, Slc43a1, Slc43a2, Slc43a3, Slc44a1, Slc44a2, Slc44a4, Slc44a5, Slc45a1, Slc45a3,
Slc45a4, Slc46a1, Slc47a2, Slc48a1, Slc49a3, Slc49a4, Slc4a2, Slc4a3, Slc4a4, Slc4a7, Slc4a8, Slc50a1, Slc52a3, Slc5a10, Slc5a11, Slc5a3, Slc5a5, Slc5a6, Slc60a1, Slc60a2a, Slc60a2b, Slc66a1, Slc66a2, Slc66a3, Slc68a1,
Slc68a2, Slc6a13, Slc6a17, Slc6a2, Slc6a20a, Slc6a20b, Slc6a21, Slc6a4, Slc6a6, Slc6a7, Slc6a8, Slc6a9, Slc72a1, Slc75a1, Slc7a1, Slc7a10, Slc7a11, Slc7a2, Slc7a4, Slc7a5, Slc7a6os, Slc7a7, Slc8b1, Slc9a1, Slc9a3,
Slc9a7, Slc9a8, Slc9a9, Slc9b1, Slc9d1, Slco1a6, Slco2b1, Slco3a1, Slco4a1, Slco5a1, Slf1, Slf2, Slit1, Slit2, Slit3, Slitrk4, Slk, Sln, Slpi, Sltm, Slx4ip, Smad1, Smad2, Smad3, Smad5,
Smad7, Smad9, Smagp, Smap1, Smap2, Smarca5, Smarcb1, Smarcc1, Smarcc2, Smarcd1, Smarcd3, Smc3, Smc5, Smchd1, Smdt1, Smg1, Smg5, Smg6, Smg9, Smim1, Smim10l1, Smim10l2a, Smim11, Smim13, Smim14,
Smim19, Smim20, Smim22, Smim26, Smim41, Smim5, Smim7, Smim8, Smndc1, Smo, Smox, Smpd1, Smpd2, Smpd3, Smpd4, Smpd5, Smpx, Sms, Smtn, Smtnl2, Smu1, Smurf1, Smurf2, Smyd1, Smyd2,
Smyd3, Smyd4, Snai1, Snai2, Snai3, Snap29, Snap47, Snapc2, Snapc3, Snapc4, Snapin, Snca, Sncaip, Sncb, Snd1, Sned1, Snhg11, Snip1, Snn, Snorc, Snrnp200, Snrnp25, Snrnp27, Snrnp35, Snrnp40,
Snrnp48, Snrnp70, Snrpa, Snrpa1, Snrpb, Snrpb2, Snrpd1, Snrpd2, Snrpd3, Snrpe, Snrpg, Snrpn, Snta1, Sntb1, Sntg1, Snupn, Snurf, Snx1, Snx10, Snx11, Snx13, Snx14, Snx15, Snx16, Snx17,
Snx18, Snx19, Snx2, Snx21, Snx24, Snx25, Snx27, Snx29, Snx3, Snx30, Snx31, Snx32, Snx33, Snx4, Snx5, Snx7, Snx8, Snx9, Soat1, Sobp, Socs1, Socs2, Socs3, Socs4, Socs5,
Socs6, Socs7, Sod2, Son, Sorbs2, Sorcs2, Sorcs3, Sorl1, Sort1, Sos1, Sos2, Sowahc, Sowahd, Sox11, Sox12, Sox15, Sox18, Sox6, Sox9, Sp1, Sp100, Sp2, Sp3, Sp4, Sp5,
Sp9, Spaca6, Spaca7b, Spag4, Spag5, Spag8, Spag9, Sparc, Spart, Spast, Spata1, Spata13, Spata18, Spata24, Spata3, Spata31e2, Spata32, Spata6, Spata6l, Spata7, Spats2, Spc24, Spc25, Spcs1, Spcs2,
Spcs3, Spdye4b, Specc1, Specc1l, Spef2, Speg, Spesp1, Spg11, Spg21, Spg7, Sphk1, Sphk2, Spice1, Spin1, Spink10, Spink4, Spint1, Spint2, Spire1, Spire2, Spmap2l, Spmip6, Spns2, Spo11, Spock1,
Spock2, Spon2, Spop, Spout1, Spp1, Sppl2c, Sppl3, Spred1, Spred2, Spred3, Spring1, Sprn, Sprtn, Spry1, Spry2, Spry4, Spryd4, Spryd7, Spsb1, Spsb2, Spsb3, Spsb4, Spta1, Sptan1, Sptb,
Sptbn1, Sptbn4, Sptlc1, Sptlc2, Sptssa, Spty2d1, Sqle, Sqstm1, Sra1, Src, Srcap, Srcin1, Srd5a1, Srd5a2, Srd5a3, Srebf1, Srebf2, Srek1ip1, Srf, Srfbp1, Srgap2, Srgap3, Sri, Srl, Srm,
Srp14, Srp19, Srp68, Srp9, Srpk1, Srpk2, Srpk3, Srpra, Srprb, Srr, Srrd, Srrm1, Srrm2, Srrm3, Srsf10, Srsf11, Srsf2, Srsf3, Srsf4, Srsf5, Srsf6, Srsf7, Srsf9, Srxn1, Ss18,
Ss18l1, Ss18l2, Ssb, Ssbp1, Ssbp2, Ssbp3, Ssc4d, Ssc5d, Ssh1, Ssh2, Ssh3, Ssmem1, Ssna1, Sspo, Ssr1, Ssr2, Ssr3, Ssr4, Ssrp1, Sst, Sstr1, Sstr2, Ssu2, Ssu72, Ssx2ip,
St13, St3gal2, St3gal4, St3gal5, St3gal6, St6gal1, St6galnac1, St6galnac2, St6galnac4, St6galnac6, St7, St7l, St8sia2, St8sia4, St8sia5, St8sia6, Stab1, Stac, Stac3, Stag1, Stag2, Stag3, Stam, Stam2, Stambpl1,
Stard13, Stard3, Stard5, Stard6, Stard7, Stard9, Stat3, Stat5a, Stat6, Stau1, Stau2, Stbd1, Stc2, Steap1, Steap2, Steap3, Stim1, Stim2, Stimate, Stk10, Stk11, Stk11ip, Stk16, Stk17b, Stk25,
Stk3, Stk31, Stk32a, Stk32c, Stk33, Stk36, Stk38, Stk39, Stk4, Stk40, Stkld1, Stmn1, Stmn4, Stn1, Stom, Stoml1, Stoml2, Ston1, Ston2, Stox1, Stox2, Stpg2, Stra6, Stra8, Stradb,
Strap, Strbp, Strip1, Strip2, Strit1, Strn3, Strn4, Stt3b, Stub1, Stum, Stx11, Stx12, Stx16, Stx17, Stx18, Stx1a, Stx1b, Stx2, Stx4a, Stx6, Stx7, Stx8, Stxbp1, Stxbp2, Stxbp3,
Stxbp4, Stxbp5, Stxbp6, Styx, Styxl2, Sub1, Sucla2, Suclg1, Suco, Suds3, Sufu, Sugct, Sugp1, Sugp2, Sugt1, Sulf1, Sult2b1, Sult5a1, Sumf2, Sumo2, Sumo3, Sun1, Sun2, Sun3, Suox,
Supt16, Supt3, Supt4a, Supt5, Supt6, Supv3l1, Surf4, Surf6, Susd1, Susd3, Susd4, Susd6, Suv39h2, Suz12, Sv2c, Svbp, Svil, Svip, Svop, Swap70, Swsap1, Syap1, Syce2, Sycp2, Syde2,
Syk, Syn1, Syn2, Syn3, Sync, Syncrip, Syndig1l, Syne1, Syne2, Syne3, Syne4, Syngap1, Syngr1, Syngr3, Syngr4, Synj1, Synj2, Synj2bp, Synm, Synpo, Synpo2, Synpo2l, Synpr, Synrg, Syp,
Sypl1, Sypl2, Sys1, Syt1, Syt10, Syt12, Syt13, Syt14, Syt15, Syt3, Syt7, Syt8, Sytl1, Syvn1, Szt2, T, Tab1, Tab2, Tab3, Tac1, Tac4, Tacc1, Tacc2, Tacc3, Taco1,
Tada1, Tada2a, Tada2b, Tada3, Taf10, Taf11, Taf12, Taf15, Taf1b, Taf1c, Taf1d, Taf3, Taf4, Taf4b, Taf5, Taf5l, Taf6l, Taf7l2, Taf8, Taf9, Tafa3, Tafa4, Tafa5, Tagln, Tal2,
Taldo1, Tamm41, Tanc1, Tanc2, Tango2, Tango6, Tank, Taok1, Taok2, Taok3, Tapt1, Tarbp1, Tarbp2, Tardbp, Tars1, Tars2, Tars3, Tas1r1, Tasor, Tasp1, Tatdn2, Tatdn3, Tax1bp1, Taz, Tbata,
Tbc1d1, Tbc1d10a, Tbc1d10b, Tbc1d10c, Tbc1d12, Tbc1d13, Tbc1d14, Tbc1d15, Tbc1d17, Tbc1d19, Tbc1d2, Tbc1d20, Tbc1d22a, Tbc1d22b, Tbc1d24, Tbc1d31, Tbc1d32, Tbc1d4, Tbc1d5, Tbc1d7, Tbc1d9, Tbc1d9b, Tbcb, Tbcc, Tbccd1,
Tbcd, Tbcel, Tbck, Tbk1, Tbkbp1, Tbl1x, Tbl1xr1, Tbl2, Tbl3, Tbp, Tbpl1, Tbr1, Tbrg1, Tbrg4, Tbx15, Tbx18, Tbx20, Tbx4, Tbx6, Tcaf1, Tcaf2, Tcaim, Tcap, Tcea1, Tcea2,
Tcea3, Tceal1, Tceal7, Tceanc2, Tcf12, Tcf25, Tcf3, Tcf4, Tcf7, Tcf7l2, Tchp, Tcim, Tcirg1, Tcn2, Tcof1, Tcp1, Tcp11l1, Tcta, Tcte2, Tctn3, Tdg, Tdp1, Tdp2, Tdrd1, Tdrd3,
Tdrd5, Tdrd7, Tdrd9, Tdrkh, Tead2, Tec, Tecpr1, Tecpr2, Tecr, Tedc1, Tedc2, Teddm2, Tef, Tefm, Telo2, Ten1, Tenm3, Tenm4, Tent2, Tent4a, Tent4b, Tent5a, Tent5b, Tent5c, Tent5d,
Tep1, Tepsin, Terb1, Terb2, Terf1, Terf2, Tert, Tesk1, Tesk2, Tet1, Tet2, Tet3, Tex10, Tex12, Tex14, Tex15, Tex19.1, Tex2, Tex26, Tex261, Tex264, Tex30, Tfam, Tfap2c, Tfap4,
Tfb2m, Tfcp2l1, Tfdp2, Tfe3, Tfeb, Tfg, Tfip11, Tfpi, Tfrc, Tg, Tgds, Tgfa, Tgfb1, Tgfb3, Tgfbi, Tgfbr1, Tgfbr2, Tgfbr3l, Tgfbrap1, Tgif1, Tgif2, Tgm1, Tgm2, Tgs1, Tha1,
Thap1, Thap11, Thap12, Thap2, Thap3, Thap4, Thap7, Thbs1, Them4, Them6, Them7, Themis2, Thg1l, Thnsl1, Thoc1, Thoc3, Thoc7, Thop1, Thra, Thrap3, Thrb, Thsd1, Thsd4, Thsd7a, Thsd7b,
Thtpa, Thumpd1, Thumpd2, Thumpd3, Tia1, Tial1, Tiam1, Tiam2, Ticam1, Ticrr, Tigar, Tigd2, Tigd5, Timcc, Timeless, Timm10b, Timm13, Timm17b, Timm21, Timm23, Timm29, Timm44, Timm8b, Timm9, Timp2,
Timp3, Tiparp, Tipin, Tiprl, Tirap, Tjp1, Tjp2, Tk2, Tkt, Tlcd1, Tlcd2, Tlcd3a, Tlcd5, Tle1, Tle2, Tle3, Tle4, Tle5, Tle6, Tlk1, Tlk2, Tln1, Tln2, Tlnrd1, Tlr4,
Tlx3, Tm2d1, Tm2d2, Tm2d3, Tm4sf1, Tm6sf1, Tm7sf2, Tm7sf3, Tm9sf1, Tm9sf2, Tm9sf3, Tma16, Tmbim1, Tmbim4, Tmbim6, Tmc4, Tmc6, Tmc7, Tmc8, Tmcc1, Tmcc2, Tmcc3, Tmco1, Tmco6, Tmed1,
Tmed10, Tmed2, Tmed3, Tmed4, Tmed5, Tmed7, Tmed8, Tmed9, Tmeff1, Tmeff2, Tmem101, Tmem106b, Tmem106c, Tmem109, Tmem11, Tmem116, Tmem117, Tmem119, Tmem120a, Tmem120b, Tmem123, Tmem126a, Tmem126b, Tmem129, Tmem131,
Tmem131l, Tmem132a, Tmem132b, Tmem135, Tmem140, Tmem141, Tmem143, Tmem144, Tmem147, Tmem14c, Tmem150a, Tmem150c, Tmem151a, Tmem160, Tmem161a, Tmem164, Tmem165, Tmem167, Tmem167b, Tmem168, Tmem170, Tmem170b, Tmem171, Tmem175, Tmem176a,
Tmem176b, Tmem177, Tmem178b, Tmem179, Tmem179b, Tmem18, Tmem182, Tmem184a, Tmem184b, Tmem185a, Tmem186, Tmem19, Tmem191, Tmem198, Tmem198b, Tmem200a, Tmem200c, Tmem201, Tmem205, Tmem209, Tmem210, Tmem214, Tmem215, Tmem216, Tmem217,
Tmem219, Tmem220, Tmem223, Tmem229b, Tmem232, Tmem234, Tmem237, Tmem238l, Tmem240, Tmem242, Tmem245, Tmem248, Tmem25, Tmem256, Tmem259, Tmem260, Tmem266, Tmem267, Tmem268, Tmem270, Tmem271rt, Tmem275, Tmem33, Tmem38a, Tmem38b,
Tmem39a, Tmem39b, Tmem40, Tmem41a, Tmem42, Tmem43, Tmem47, Tmem50a, Tmem59, Tmem59l, Tmem60, Tmem62, Tmem63a, Tmem63c, Tmem64, Tmem65, Tmem68, Tmem70, Tmem71, Tmem79, Tmem80, Tmem82, Tmem86a, Tmem87a, Tmem87b,
Tmem8b, Tmem9, Tmem94, Tmem97, Tmem98, Tmem9b, Tmf1, Tmie, Tmod2, Tmod3, Tmod4, Tmpo, Tmppe, Tmprss12, Tmprss7, Tmprss9, Tmsb10, Tmsb15a, Tmtc1, Tmtc3, Tmtc4, Tmub1, Tmx1, Tmx4, Tnc,
Tnfaip2, Tnfaip3, Tnfaip8, Tnfrsf11a, Tnfrsf11b, Tnfrsf12a, Tnfrsf13c, Tnfrsf19, Tnfrsf1a, Tnfrsf1b, Tnfrsf22, Tnfrsf23, Tnfrsf9, Tnfsf11, Tnfsf12, Tnfsf8, Tnfsf9, Tnfsfm13, Tnik, Tnip1, Tnip2, Tnk2, Tnks2, Tnnc1, Tnnc2,
Tnni1, Tnni2, Tnnt1, Tnnt2, Tnnt3, Tnp2, Tnpo1, Tnpo2, Tnrc18, Tnrc6b, Tnrc6c, Tns1, Tns2, Tns3, Tob1, Tob2, Togaram1, Tollip, Tom1, Tom1l1, Tom1l2, Tomm20, Tomm22, Tomm40, Tomm6,
Tomm7, Tomm70a, Tomt, Top1, Top1mt, Top2b, Top3b, Top6bl, Topbp1, Topors, Tor1a, Tor1aip1, Tor1aip2, Tor1b, Tor2a, Tor3a, Tox2, Tox4, Tp63, Tpcn1, Tpd52, Tpd52l1, Tpd52l2, Tpgs2, Tph1,
Tph2, Tpi1, Tpk1, Tpm1, Tpm2, Tpm3, Tpm4, Tpmt, Tpp2, Tppp, Tppp3, Tpr, Tpra1, Tprg1l, Tprkb, Tprn, Tpsg1, Tpst1, Tpst2, Tpt1, Tra2a, Tra2b, Trabd, Tradd, Traf3,
Traf3ip2, Traf3ip3, Traf4, Traf5, Traf6, Traf7, Trafd1, Traip, Traj22, Traj34, Trak2, Tram1, Tram2, Trap1, Trappc1, Trappc10, Trappc11, Trappc12, Trappc13, Trappc14, Trappc2, Trappc2b, Trappc2l, Trappc3, Trappc4,
Trappc6b, Trav12-1, Trav13-2, Trav3-3, Trbj2-7, Trdj1, Trdmt1, Trdn, Trex1, Trhde, Trhr2, Triap1, Trib1, Trib2, Trib3, Tril, Trim14, Trim16, Trim17, Trim2, Trim23, Trim25, Trim26, Trim28, Trim3,
Trim32, Trim36, Trim37, Trim39, Trim44, Trim46, Trim47, Trim54, Trim55, Trim56, Trim62, Trim63, Trim65, Trim66, Trim67, Trim69, Trim7, Trim71, Trim72, Trim8, Trio, Triobp, Trip10, Trip11, Trip12,
Trip13, Trip4, Trip6, Triqk, Trir, Trit1, Trmo, Trmt1, Trmt10a, Trmt10b, Trmt10c, Trmt112, Trmt1l, Trmt2a, Trmt2b, Trmt5, Trmt6, Trmt61a, Trmt9b, Trmu, Trnau1ap, Trnp1, Troap, Trp53bp1, Trp53bp2,
Trp53i11, Trp53inp1, Trp53inp2, Trp53rkb, Trp53tg5, Trp73, Trpc4ap, Trpm1, Trpm2, Trpm4, Trpm5, Trpm7, Trpm8, Trps1, Trpt1, Trpv2, Trpv3, Trpv4, Trrap, Trub1, Trub2, Tsc1, Tsc2, Tsc22d1, Tsc22d2,
Tsc22d3, Tsc22d4, Tsen15, Tsen2, Tsen54, Tsfm, Tsg101, Tsga10, Tsga10ip, Tsku, Tslp, Tsn, Tsnax, Tspan12, Tspan15, Tspan17, Tspan18, Tspan2, Tspan3, Tspan32, Tspan33, Tspan4, Tspan5, Tspan9, Tspo,
Tspyl2, Tspyl4, Tspyl5, Tsr2, Tsr3, Tssc4, Ttbk2, Ttc1, Ttc13, Ttc14, Ttc16, Ttc17, Ttc19, Ttc21a, Ttc21b, Ttc27, Ttc28, Ttc3, Ttc32, Ttc33, Ttc34, Ttc38, Ttc39a, Ttc39b, Ttc39d,
Ttc4, Ttc41, Ttc5, Ttc7, Ttc8, Ttc9, Ttf1, Tti1, Tti2, Ttk, Ttl, Ttll10, Ttll11, Ttll13, Ttll2, Ttll4, Ttll5, Ttll7, Ttll8, Ttn, Ttpal, Ttyh1, Ttyh2, Ttyh3, Tuba1a,
Tuba1b, Tuba1c, Tuba3a, Tuba4a, Tuba8, Tubb2a, Tubb2b, Tubb3, Tubb4b, Tubb5, Tubb6, Tubd1, Tubg2, Tubgcp2, Tubgcp3, Tubgcp5, Tubgcp6, Tufm, Tuft1, Tulp2, Tulp3, Tulp4, Tunar, Tusc1, Tusc2,
Tut4, Tut7, Tvp23b, Twf2, Twnk, Twsg1, Txlna, Txlnb, Txn1, Txn2, Txndc11, Txndc12, Txndc16, Txndc17, Txndc5, Txndc9, Txnip, Txnl1, Txnl4a, Txnl4b, Txnrd3, Tyk2, Tyms, Tyro3, Tyrp1,
Tysnd1, Tyw3, Tyw5, U2af1, U2af2, U2surp, Uaca, Uap1, Uap1l1, Uba2, Uba3, Uba5, Uba52, Uba6, Uba7, Ubac1, Ubald1, Ubald2, Ubap1, Ubap2, Ubap2l, Ubash3a, Ubb, Ubc, Ube2b,
Ube2c, Ube2d1, Ube2d2a, Ube2d3, Ube2e1, Ube2e2, Ube2e3, Ube2f, Ube2g1, Ube2g2, Ube2h, Ube2i, Ube2j1, Ube2j2, Ube2k, Ube2m, Ube2n, Ube2o, Ube2q1, Ube2q2, Ube2q2l, Ube2ql1, Ube2r2, Ube2t, Ube2v1,
Ube2v2, Ube2w, Ube2z, Ube3a, Ube3b, Ube3c, Ube3d, Ube4b, Ubfd1, Ubiad1, Ubl3, Ubl5, Ubn1, Ubp1, Ubqln1, Ubqln2, Ubqln4, Ubr3, Ubr4, Ubr5, Ubr7, Ubtd1, Ubtd2, Ubxn1, Ubxn11,
Ubxn2a, Ubxn2b, Ubxn6, Ubxn7, Ubxn8, Uchl1, Uchl3, Uchl4, Uchl5, Uck1, Uck2, Uckl1, Ucp1, Ucp2, Uevld, Ufl1, Ufm1, Ufsp2, Ugcg, Ugdh, Uggt1, Uggt2, Ugp2, Ugt8a, Uhmk1,
Uhrf1, Uhrf2, Ulbp1, Ulbp3, Ulk1, Ulk2, Ulk3, Ulk4, Unc119, Unc119b, Unc13a, Unc13b, Unc45a, Unc45b, Unc50, Unc5a, Unc5b, Unc5c, Unc79, Unc80, Unc93b1, Ung, Unk, Unkl, Upf1,
Upf3a, Upf3b, Upk1b, Upk2, Upk3a, Upk3bl, Upp1, Upp2, Uprt, Uqcc1, Uqcc2, Uqcc3, Uqcc4, Uqcc6, Uqcr10, Uqcrc1, Uqcrc2, Uqcrfs1, Uqcrh, Uqcrq, Urb2, Urgcp, Uri1, Urod, Uros,
Usb1, Use1, Usf1, Usf2, Usf3, Uso1, Usp1, Usp10, Usp11, Usp12, Usp13, Usp14, Usp15, Usp16, Usp18, Usp19, Usp2, Usp20, Usp21, Usp22, Usp24, Usp25, Usp27x, Usp28, Usp29,
Usp3, Usp30, Usp31, Usp32, Usp33, Usp34, Usp35, Usp36, Usp39, Usp4, Usp40, Usp42, Usp43, Usp46, Usp47, Usp49, Usp5, Usp53, Usp54, Usp6nl, Usp9x, Uspl1, Utp11, Utp14b, Utp15,
Utp18, Utp23, Utp25, Utp3, Utp4, Utp6, Uvssa, Uxs1, Vac14, Vamp1, Vamp2, Vamp4, Vamp8, Vangl1, Vangl2, Vapa, Vapb, Vars1, Vash2, Vat1, Vcan, Vcf1, Vcp, Vcpip1, Vcpkmt,
Vdac1, Vdac2, Vdac3, Vegfa, Vegfb, Vegfc, Veph1, Vezf1, Vezt, Vgf, Vgll3, Vgll4, Vhl, Vim, Vipas39, Vkorc1, Vkorc1l1, Vldlr, Vma12, Vma21, Vma22, Vmac, Vmn1r4, Vmp1, Vopp1,
Vpreb1a, Vps13a, Vps13b, Vps13c, Vps13d, Vps16, Vps18, Vps25, Vps26a, Vps26c, Vps28, Vps33a, Vps33b, Vps35, Vps36, Vps37a, Vps37b, Vps37c, Vps37d, Vps39, Vps45, Vps4a, Vps50, Vps51, Vps52,
Vps53, Vps54, Vps72, Vps8, Vps9d1, Vrk2, Vrk3, Vsig10, Vsir, Vstm2b, Vstm5, Vti1a, Vti1b, Vwa1, Vwa2, Vwa3a, Vwa3b, Vwa5a, Vwa5b2, Vwa8, Vwc2, Vwc2l, Vwf, Wac, Wapl,
Wars1, Wasf1, Wasf2, Washc1, Washc4, Washc5, Wasl, Wbp1, Wbp11, Wbp1l, Wbp2, Wbp2nl, Wbp4, Wdfy1, Wdfy2, Wdfy3, Wdhd1, Wdpcp, Wdr1, Wdr11, Wdr12, Wdr13, Wdr17, Wdr18, Wdr25,
Wdr26, Wdr3, Wdr31, Wdr33, Wdr35, Wdr36, Wdr37, Wdr38, Wdr4, Wdr41, Wdr43, Wdr44, Wdr45b, Wdr47, Wdr48, Wdr5, Wdr55, Wdr59, Wdr6, Wdr62, Wdr7, Wdr70, Wdr73, Wdr76, Wdr77,
Wdr81, Wdr83, Wdr83os, Wdr89, Wdr90, Wdr95, Wdsub1, Wdtc1, Wee2, Wfdc1, Wfdc21, Wfdc3, Wfikkn2, Wfs1, Whamm, Whrn, Wif1, Wipf1, Wipf2, Wipf3, Wipi1, Wipi2, Wiz, Wnk1, Wnk4,
Wnt10a, Wnt10b, Wnt11, Wnt16, Wnt3a, Wnt4, Wnt5b, Wnt6, Wnt7a, Wnt7b, Wnt9a, Wnt9b, Wrap73, Wrn, Wrnip1, Wsb1, Wsb2, Wscd1, Wtap, Wtip, Wwc1, Wwc2, Wwp1, Wwp2, Wwtr1,
Xaf1, Xbp1, Xcl1, Xirp1, Xirp2, Xkr5, Xkr6, Xkrx, Xndc1, Xntrpc, Xpnpep1, Xpnpep2, Xpnpep3, Xpo1, Xpo4, Xpo6, Xpot, Xpr1, Xrcc1, Xrcc2, Xrcc3, Xrcc4, Xrcc6, Xrn1, Xrn2,
Xrra1, Xtbd1, Xxylt1, Xylt2, Yae1d1, Yaf2, Yars1, Yars2, Ybx1, Ybx3, Yeats4, Yif1a, Yif1b, Yipf2, Yipf4, Yipf5, Yipf6, Yipf7, Yjefn3, Yju2, Yju2b, Ykt6, Ylpm1, Yme1l1, Ypel1,
Ypel2, Ypel3, Ypel4, Ypel5, Yrdc, Ythdc1, Ythdf1, Ythdf2, Ythdf3, Ywhab, Ywhae, Ywhag, Ywhah, Ywhaq, Ywhaz, Yy1, Yy2, Zap70, Zbed4, Zbed6, Zbp1, Zbtb1, Zbtb10, Zbtb11, Zbtb12,
Zbtb14, Zbtb17, Zbtb18, Zbtb20, Zbtb21, Zbtb24, Zbtb25, Zbtb33, Zbtb34, Zbtb35, Zbtb38, Zbtb39, Zbtb4, Zbtb40, Zbtb41, Zbtb44, Zbtb46, Zbtb47, Zbtb48, Zbtb49, Zbtb5, Zbtb7a, Zbtb7b, Zbtb7c, Zbtb9,
Zc2hc1a, Zc3h10, Zc3h11a, Zc3h12a, Zc3h12b, Zc3h12c, Zc3h13, Zc3h14, Zc3h15, Zc3h18, Zc3h3, Zc3h4, Zc3h6, Zc3h7a, Zc3h8, Zc3hav1, Zc3hav1l, Zcchc10, Zcchc14, Zcchc17, Zcchc2, Zcchc24, Zcchc4, Zcchc8, Zcchc9,
Zcrb1, Zcwpw1, Zdbf2, Zdhhc1, Zdhhc12, Zdhhc13, Zdhhc14, Zdhhc16, Zdhhc17, Zdhhc18, Zdhhc2, Zdhhc21, Zdhhc3, Zdhhc5, Zdhhc6, Zdhhc7, Zdhhc8, Zdhhc9, Zeb1, Zeb2, Zer1, Zfand1, Zfand2a, Zfand2b, Zfand3,
Zfand4, Zfand5, Zfas1, Zfat, Zfc3h1, Zfhx2, Zfp101, Zfp106, Zfp110, Zfp111, Zfp113, Zfp119b, Zfp12, Zfp13, Zfp142, Zfp146, Zfp148, Zfp157, Zfp169, Zfp182, Zfp184, Zfp202, Zfp207, Zfp213, Zfp217,
Zfp219, Zfp236, Zfp24, Zfp251, Zfp26, Zfp263, Zfp266, Zfp276, Zfp277, Zfp28, Zfp280b, Zfp280d, Zfp281, Zfp282, Zfp292, Zfp30, Zfp316, Zfp318, Zfp319, Zfp322a, Zfp326, Zfp329, Zfp335, Zfp346, Zfp35,
Zfp354a, Zfp354b, Zfp354c, Zfp358, Zfp365, Zfp367, Zfp369, Zfp36l2, Zfp382, Zfp383, Zfp384, Zfp385b, Zfp385c, Zfp39, Zfp395, Zfp397, Zfp398, Zfp40, Zfp41, Zfp410, Zfp420, Zfp422, Zfp423, Zfp426, Zfp438,
Zfp446, Zfp451, Zfp457, Zfp46, Zfp467, Zfp473, Zfp493, Zfp507, Zfp51, Zfp511, Zfp512b, Zfp513, Zfp516, Zfp518a, Zfp518b, Zfp521, Zfp524, Zfp532, Zfp536, Zfp54, Zfp553, Zfp558, Zfp560, Zfp563, Zfp568,
Zfp57, Zfp574, Zfp579, Zfp58, Zfp580, Zfp592, Zfp593os, Zfp597, Zfp605, Zfp606, Zfp607b, Zfp609, Zfp618, Zfp619, Zfp62, Zfp622, Zfp623, Zfp628, Zfp637, Zfp638, Zfp639, Zfp641, Zfp644, Zfp646, Zfp65,
Zfp655, Zfp661, Zfp664, Zfp667, Zfp668, Zfp672, Zfp68, Zfp683, Zfp687, Zfp688, Zfp69, Zfp691, Zfp692, Zfp696, Zfp697, Zfp703, Zfp704, Zfp706, Zfp707, Zfp710, Zfp729a, Zfp729b, Zfp738, Zfp74, Zfp740,
Zfp746, Zfp747, Zfp759, Zfp760, Zfp768, Zfp770, Zfp771, Zfp777, Zfp786, Zfp787, Zfp800, Zfp804b, Zfp81, Zfp819, Zfp82, Zfp827, Zfp830, Zfp846, Zfp865, Zfp866, Zfp87, Zfp871, Zfp882, Zfp90, Zfp92,
Zfp93, Zfp938, Zfp94, Zfp942, Zfp943, Zfp945, Zfp948, Zfp952, Zfp953, Zfp956, Zfp958, Zfp961, Zfp975, Zfpl1, Zfpm1, Zfpm2, Zfx, Zfyve1, Zfyve19, Zfyve26, Zfyve27, Zfyve28, Zfyve9, Zgpat, Zhx1,
Zhx2, Zhx3, Zim1, Zkscan1, Zkscan14, Zkscan16, Zkscan3, Zkscan8, Zmat1, Zmat3, Zmat5, Zmiz1, Zmiz2, Zmym3, Zmym4, Zmym6, Zmynd10, Zmynd11, Zmynd12, Zmynd19, Zmynd8, Znfx1, Zng1, Znhit1, Znhit2,
Znhit3, Znhit6, Znrd2, Znrf1, Znrf2, Znrf3, Zpbp2, Zpr1, Zranb1, Zranb2, Zranb3, Zscan12, Zscan21, Zscan22, Zscan25, Zswim1, Zswim6, Zswim7, Zswim8, Zw10, Zxdc, Zyg11a, Zyg11b, Zyx, Zzef1,
Zzz3
